Organism: Homo sapiens
Source: miEAA, GO Annotations indirect mature

microRNAs (41):
hsa-let-7b-5p hsa-let-7e-5p hsa-miR-106b-3p hsa-miR-148b-5p hsa-miR-149-5p hsa-miR-16-5p hsa-miR-183-5p hsa-miR-190a-3p hsa-miR-1914-3p hsa-miR-203a-3p hsa-miR-219b-5p hsa-miR-3168 hsa-miR-335-3p hsa-miR-3692-5p hsa-miR-370-3p hsa-miR-4287 hsa-miR-4469 hsa-miR-4635 hsa-miR-4655-3p hsa-miR-4685-3p hsa-miR-4764-5p hsa-miR-484 hsa-miR-5007-3p hsa-miR-5011-5p hsa-miR-505-3p
hsa-miR-526b-5p hsa-miR-5580-5p hsa-miR-5584-3p hsa-miR-615-3p hsa-miR-627-3p hsa-miR-6803-3p hsa-miR-6822-3p hsa-miR-6867-3p hsa-miR-6874-3p hsa-miR-6893-3p hsa-miR-7113-3p hsa-miR-760 hsa-miR-8057 hsa-miR-877-3p hsa-miR-92a-3p hsa-miR-93-5p

microRNA set: tRNA 3'-end processing (GO:0042780)
